Organism: Homo sapiens
Source: Harmonizome dataset NURSA Protein Complexes
Set type: protein complex
Association: protein-protein complex associations by identification of protein in complex recovered using IP-MS
Measurement: protein complex by immuno-precipitation followed by mass spectrometry

Genes (262):
ABCF1, ACTB, ACTC1, ACTL6A, ALYREF, ANLN, ARHGAP1, ARHGEF2, ARID2, BACC1, BCLAF1, CCAR2, CCT2, CCT4, CDC5L, CHD4, CHD8, CHRAC1, CKAP5, CLASP1, CLASP2, CLTC, COPZ1, CRBN, CUL2,
DARS1, DCD, DDB1, DDX17, DDX19A, DDX21, DDX39A, DDX3Y, DDX46, DDX5, DDX50, DDX52, DEK, DHX9, DIDO1, DKC1, DNM2, DSG1, DSP, DYNC1H1, EEF1A1, EEF1D, EFTUD2, EIF2S1, EIF4A3,
ELOB, ELOC, ENO1, EP400, EPRS1, EXOSC1, EXOSC10, EXOSC2, EXOSC3, EXOSC6, EXOSC7, EXOSC8, EXOSC9, FIP1L1, FLG2, FNBP4, FREM2, GAPDH, GAR1, GATAD2B, GTF2I, GTF3C2, GTF3C3, GTF3C5, GTSE1,
H1-10, H1-3, H2AC8, H2BC1, H2BC10, H4C16, HCFC1, HDAC1, HNRNPA1, HNRNPC, HNRNPH1, HNRNPH2, HNRNPK, HNRNPM, HNRNPR, HNRNPU, HRNR, HSP90AA1, HSP90AB1, HSP90B1, HSPA1B, HSPA1L, HSPA5, HSPA6, HSPA8,
HSPA9, HSPB1, HSPD1, ILF2, JUP, KIF23, KIF2C, KIFC1, KPNB1, LARS1, LAS1L, LMNA, LYZ, MAD1L1, MAD2L1, MAGED2, MARS1, MATR3, MDC1, MKI67, MSH2, MSH6, MTREX, MVP, MYO6,
NAT10, NCOR1, NHP2, NIBAN2, NONO, NOP10, NOP2, NPM1, NUCLEOLIN, NUMA1, PARP1, PCBP1, PCBP2, PCMT1, PCNA, PDS5A, PFKP, PHF8, PHGDH, PLOD1, POLDIP3, POLR1A, POLR1B, POLR1C, POLR1D,
POLR1E, POLR1G, POLR2H, POLR3D, PPP1R10, PRDX1, PRKDC, PRPF19, PRPF40A, PUF60, PWP2, QKI, RAB14, RAB1B, RAB33B, RACGAP1, RANBP2, RANGAP1, RARS1, RAVER1, RBBP4, RBBP5, RBBP7, RBM15, RBM25,
RBM39, RFC1, RFC2, RFC3, RFC4, RFC5, RIF1, RPL11, RPL13A, RPL14, RPL15, RPL18, RPL19, RPL21, RPL22, RPL23A, RPL27, RPL31, RPL7, RPL7A, RPL9, RPLP0, RPLP1, RPLP2, RPRD1B,
RPRD2, RPS15A, RPS18, RPS19BP1, RPS27A, RPS3, RPS7, RPS8, RUVBL1, RUVBL2, S100A9, SEC16A, SEPTIN2, SEPTIN9, SERPINB12, SETD1A, SF3B3, SF3B4, SHC1, SMARCC2, SMC3, SNRPA1, SNRPD2, SNRPD3, SNRPF,
SNRPG, SP1, SRP14, SUPT16H, SYMPK, TAF10, TAF6, TAF9, TARDBP, TBL3, TCOF1, TMOD3, TOP1, TOP2A, TOP2B, TP53BP1, TPR, TRIM28, TRRAP, TUBA1B, TUBA3E, TUBB, TUBB4B, TUBB6, TXN,
U2AF1, U2AF2, VIM, WDHD1, WDR3, WDR36, WDR5, WDR82, WTAP, XRCC5, XRCC6, ZFP91

Gene list: BL294 (RPRD2)
